Organism: Mus musculus (genes given as human orthologs)
Source: Harmonizome dataset MPO Gene-Phenotype Associations
Set type: phenotype
Association: gene-phenotype associations from phenotyping studies of knockout mice
Measurement: association by various assays depending on phenotype

Genes (8):
EDA EGFR ETS2 FOXE1 KRT25 TGFA TGM3 TMEM79

Gene list: increased curvature of hairs
greater bending arch of the distinct C- or S- shaped curvature of the hairs (Mammalian Phenotype Ontology, MP_0000396)
Link: http://www.informatics.jax.org/searches/Phat.cgi?id=MP:0000396
